Organism: Bos taurus
Source: Gene Ontology annotations
Aspect: cellular component
Evidence codes: IBA biological aspect of ancestor; IEA electronic annotation; ISS sequence or structural similarity

Genes annotated directly (4):
- ATL1 (atlastin GTPase 1): located in, ISS
- NSG2 (neuronal vesicle trafficking associated 2): located in, ISS
- SLC30A5 (solute carrier family 30 member 5): located in, IEA
- SLC30A7 (solute carrier family 30 member 7): is active in, IBA | located in, ISS

GO term: Golgi cis cisterna membrane
The lipid bilayer surrounding any of the thin, flattened compartments that form the cis portion of the Golgi complex.
Identifier: GO:1990674
Synonyms: cis-Golgi cisterna membrane; Golgi apparatus cis cisterna membrane
Parent terms: is a Golgi cisterna membrane; part of Golgi cis cisterna
